# Melanocytes

Organism: Homo sapiens
Source: miEAA, miRWalk Organs mature

microRNAs (10):
- hsa-let-7a-5p
- hsa-miR-137-3p
- hsa-miR-155-5p
- hsa-miR-196a-5p
- hsa-miR-211-5p
- hsa-miR-221-3p
- hsa-miR-222-3p
- hsa-miR-34a-5p
- hsa-miR-532-5p
- hsa-miR-7-5p
